Relations of Homo sapiens TMEM70 in MSigDB transcription factor motif sets, through Pathway Commons

TMEM70 has its expression controlled by STAT5A.